# abnormal endoderm morphology

Organism: Xenopus laevis
Source: Xenbase phenotype annotations

Any unspecified morphological anomaly of the endoderm, such as, for example, abnormal shape or colour.

Genes whose perturbation gives this phenotype (2):
- sdc4.S (syndecan 4 S homeolog): morpholino injection PMID:27235146
- sdc4.L (syndecan 4 L homeolog): morpholino injection PMID:27235146

Identifier: XPO:0101704
Synonyms: abnormal morphology of endoderm
